GO term: neuroepithelial cell differentiation
Species: Macaca mulatta
Database: Gene Ontology annotations
Description: The process in which epiblast cells acquire specialized features of neuroepithelial cells.
Identifier: GO:0060563
Parent terms: is a columnar/cuboidal epithelial cell differentiation
Child terms with annotated genes: neuroendocrine cell differentiation (5); odontoblast differentiation (3)
Aspect: biological process
Evidence codes: IEA electronic annotation

Genes annotated directly (3):
- SOX4 (SRY-box transcription factor 4): involved in, IEA
- FGF8 (fibroblast growth factor 8): involved in, IEA
- SOX11 (SRY-box transcription factor 11): involved in, IEA

Further genes annotated to more specific terms (8):
DLX3, RFX6, PAX4, WNT11, INSM1, ARX, SMAD2, TGFB1
